# positive regulation of lateral motor column neuron migration

Organism: Macaca mulatta
Source: Gene Ontology annotations
Aspect: biological process
Evidence codes: IEA electronic annotation

Any process that activates or increases the frequency, rate or extent of lateral motor column neuron migration.

Genes annotated directly (1):
- RELN (reelin): involved in, IEA

Identifier: GO:1902078
Synonyms: up regulation of lateral motor column neuron migration; up-regulation of lateral motor column neuron migration; upregulation of lateral motor column neuron migration
Parent terms: is a regulation of lateral motor column neuron migration; is a positive regulation of motor neuron migration
Regulates: positively regulates lateral motor column neuron migration
